spliceosomal complex
Xenopus laevis, Gene Ontology annotations

Any of a series of ribonucleoprotein complexes that contain snRNA(s) and small nuclear ribonucleoproteins (snRNPs), and are formed sequentially during the spliceosomal splicing of one or more substrate RNAs, and which also contain the RNA substrate(s) from the initial target RNAs of splicing, the splicing intermediate RNA(s), to the final RNA products. During cis-splicing, the initial target RNA is a single, contiguous RNA transcript, whether mRNA, snoRNA, etc., and the released products are a spliced RNA and an excised intron, generally as a lariat structure. During trans-splicing, there are two initial substrate RNAs, the spliced leader RNA and a pre-mRNA.

Identifier: GO:0005681
Synonyms: spliceosome complex
Parent terms: is a nuclear protein-containing complex; is a ribonucleoprotein complex
Child terms with annotated genes: U2-type spliceosomal complex (19); U12-type spliceosomal complex (2); supraspliceosomal complex (1); prespliceosome (2); precatalytic spliceosome (9); catalytic step 1 spliceosome (5); catalytic step 2 spliceosome (9)
Aspect: cellular component
Evidence codes: IEA electronic annotation; ISS sequence or structural similarity

Genes annotated directly: part of, ISS (5):
- cwc22.S (CWC22 homolog, spliceosome-associated protein S homeolog)
- gpkow.S (G-patch domain and KOW motifs S homeolog)
- khdc4.L (KH domain containing 4, pre-mRNA splicing factor L homeolog)
- snrnp70.L (small nuclear ribonucleoprotein, U1 70kDa subunit L homeolog)
- tfip11.L (tuftelin interacting protein 11 L homeolog)

Genes annotated directly: part of, IEA (29):
snw1.S snrpd3.S snrpe.L prpf18.L snrpe.S snrpf.S cdc40.L lsm4.S snrnp40.L cwc15.S znf830.S prpf8.S zmat2.L lsm4.L cwc15.L aqr.L slu7.L zmat2.S snrpg.L srrm1.S snrpg.S sf3a3.S cdc40.S gemin2.S snw1.L
snrnp40.S snrpd3.L rbm17.L srrm1.L

Further genes annotated to more specific terms (18):
syf2.S, rbm8a.L, rbm8a.S, ddx42.L, snu13.S, htatsf1.S, snrpc.S, cwc27.S, smu1.S, yju2.L, rbmx.S, sf3b5.S, sf3b1.S, zcrb1.L, prpf38a.S, prpf31.S, snrpd2.L, casc3.L
